# Fibrodysplasia Ossificans Progressiva

Organism: Homo sapiens
Source: DisGeNET, all sources
Class: Disease or Syndrome

Score 0.3 or more (2):
ACVR1, BMP4

Score below 0.1, mostly text-mined (56):
SMAD1, CEP43, CHTOP, NOG, FKBP1A, FKBP1AP1, FKBP1AP2, FKBP1AP3, FKBP1AP4, ASIP, ASPA, C3, CD14, RARG, ATG5, A1CF, ROPN1L, ASPM, APRT, ATM, BMP5, CD40, COMT, CRK, MAPK14,
MTOR, GPC1, ID1, KDR, SMAD7, MFAP1, MMP1, MSX2, NFKB1, SERPINE1, ENPP2, MAPK1, CCL5, SDC4, TAC1, MAP3K7, TLR3, AIMP2, TNFSF11, CHRD, ARHGEF7, GRAP2, YAP1, AHSA1, CD226,
RNF19A, POLDIP2, ASCC1, INTS3, MIR148A, H3P40

UMLS: C0016037
